UTP catabolic process
Mus musculus, Gene Ontology annotations

The chemical reactions and pathways resulting in the breakdown of UTP, uridine (5'-)triphosphate.

Identifier: GO:0046052
Synonyms: UTP breakdown; UTP catabolism; UTP degradation; UTP hydrolysis
Parent terms: is a nucleoside triphosphate catabolic process; is a pyrimidine ribonucleoside triphosphate catabolic process; is a pyrimidine ribonucleotide catabolic process; is a UTP metabolic process
Aspect: biological process
Evidence codes: IEA electronic annotation; ISO sequence orthology; ISS sequence or structural similarity

Genes annotated directly (1):
- Entpd7 (ectonucleoside triphosphate diphosphohydrolase 7): involved in, ISS; IEA; ISO
